zinc ion import into Golgi lumen
Dictyostelium discoideum, Gene Ontology annotations

The directed import of zinc(2+) from the cytosol across the Golgi membrane into the Golgi lumen.

Identifier: GO:1904257
Synonyms: cytosol to Golgi apparatus zinc transport; zinc II ion import across Golgi membrane; zinc ion import across Golgi membrane; zinc ion import into Golgi apparatus; zinc(2+) import across Golgi membrane
Parent terms: is a zinc ion import into organelle; is a cytosol to Golgi apparatus transport
Aspect: biological process
Evidence codes: IBA biological aspect of ancestor

Genes annotated directly (2):
- DDB_G0291141 (cation diffusion facilitator family protein): involved in, IBA
- DDB_G0269332 (cation diffusion facilitator family protein): involved in, IBA
